microRNA set: GO0071556 integral to lumenal side of endoplasmic reticulum membrane
Species: Homo sapiens
Database: miEAA, miRWalk GO mature

microRNAs (40):
hsa-miR-877-3p, hsa-miR-18a-5p, hsa-miR-93-5p, hsa-miR-122-5p, hsa-miR-346, hsa-miR-149-5p, hsa-miR-615-3p, hsa-miR-30e-5p, hsa-miR-9-5p, hsa-let-7e-5p, hsa-miR-185-5p, hsa-miR-296-3p, hsa-miR-196a-5p, hsa-miR-7-5p, hsa-miR-30a-5p, hsa-miR-148a-3p, hsa-miR-335-5p, hsa-miR-1-3p, hsa-miR-342-3p, hsa-miR-18a-3p, hsa-miR-152-3p, hsa-miR-21-5p, hsa-miR-320a-3p, hsa-miR-193b-3p, hsa-miR-423-3p,
hsa-miR-106b-5p, hsa-miR-222-3p, hsa-miR-92a-3p, hsa-miR-29a-3p, hsa-miR-100-5p, hsa-miR-324-3p, hsa-miR-124-3p, hsa-miR-744-5p, hsa-miR-26b-5p, hsa-miR-484, hsa-miR-183-5p, hsa-miR-17-5p, hsa-miR-16-5p, hsa-miR-148b-3p, hsa-miR-935
